Organism: Sus scrofa
Source: Gene Ontology annotations
Aspect: biological process
Evidence codes: IBA biological aspect of ancestor; IDA direct assay; IEA electronic annotation; ISS sequence or structural similarity

Genes annotated directly (4):
- CYP7A1 (cytochrome P450 family 7 subfamily A member 1): involved in, IBA; IEA; ISS
- CYP39A1 (cytochrome P450 family 39 subfamily A member 1): involved in, IBA; IEA
- CYP8B1 (cytochrome P450 family 8 subfamily B member 1): involved in, IDA PMID:14643796; IEA; ISS
- CYP7B1 (cytochrome P450 family 7 subfamily B member 1): involved in, IBA; IEA

Genes annotated directly: involved in, IEA (7):
ABCD3, ACOX2, AKR1D1, BAAT, CYP27A1, HSD17B10, SLC27A5

GO term: bile acid biosynthetic process
The chemical reactions and pathways resulting in the formation of bile acids, any of a group of steroid carboxylic acids occurring in bile.
Identifier: GO:0006699
Synonyms: bile acid anabolism; bile acid biosynthesis; bile acid formation; bile acid synthesis
Parent terms: is a bile acid metabolic process; is a monocarboxylic acid biosynthetic process
